# CUCAAAC

Organism: Rattus norvegicus
Source: miEAA, miRBase Seed family mature

microRNAs (3):
rno-miR-293-5p rno-miR-290 rno-miR-292-5p
